Organism: Homo sapiens
Source: Enrichr library PFOCR Pathways 2023
Set type: genes read from a pathway figure of a published paper
Resource: https://pfocr.wikipathways.org/

Genes (15):
- CAT (catalase)
- CCL12
- CCL2 (C-C motif chemokine ligand 2)
- CCL20 (C-C motif chemokine ligand 20)
- CCL7 (C-C motif chemokine ligand 7)
- GSK3B (glycogen synthase kinase 3 beta)
- IL17F (interleukin 17F)
- IL17RC (interleukin 17 receptor C)
- IL21 (interleukin 21)
- JAK2 (Janus kinase 2)
- MMP1 (matrix metallopeptidase 1)
- MMP1A
- MMP9 (matrix metallopeptidase 9)
- SP1 (Sp1 transcription factor)
- TRAF6 (TNF receptor associated factor 6)

Set: PMC5159445 F2
Study: PMC5159445
